positive regulation of T-helper 1 cell differentiation (GO:0045627)
Homo sapiens, miEAA, GO Annotations indirect mature

microRNAs (106):
hsa-miR-106a-5p, hsa-miR-106b-5p, hsa-miR-1262, hsa-miR-142-3p, hsa-miR-146a-5p, hsa-miR-148b-3p, hsa-miR-150-5p, hsa-miR-15a-5p, hsa-miR-15b-5p, hsa-miR-16-5p, hsa-miR-17-5p, hsa-miR-186-3p, hsa-miR-193b-5p, hsa-miR-195-5p, hsa-miR-196a-5p, hsa-miR-203b-3p, hsa-miR-208a-5p, hsa-miR-208b-5p, hsa-miR-20a-5p, hsa-miR-20b-3p, hsa-miR-20b-5p, hsa-miR-21-5p, hsa-miR-214-3p, hsa-miR-221-3p, hsa-miR-26b-5p,
hsa-miR-302a-3p, hsa-miR-302b-3p, hsa-miR-302c-3p, hsa-miR-302d-3p, hsa-miR-302e, hsa-miR-30a-5p, hsa-miR-3137, hsa-miR-3170, hsa-miR-323a-3p, hsa-miR-335-5p, hsa-miR-33a-5p, hsa-miR-33b-5p, hsa-miR-3619-5p, hsa-miR-3655, hsa-miR-3672, hsa-miR-3686, hsa-miR-372-3p, hsa-miR-373-3p, hsa-miR-374b-3p, hsa-miR-3934-5p, hsa-miR-424-5p, hsa-miR-4255, hsa-miR-4274, hsa-miR-4435, hsa-miR-4474-3p,
hsa-miR-4496, hsa-miR-4504, hsa-miR-4519, hsa-miR-4524a-5p, hsa-miR-4524b-5p, hsa-miR-4659a-3p, hsa-miR-4659b-3p, hsa-miR-4701-3p, hsa-miR-4731-5p, hsa-miR-4778-3p, hsa-miR-4778-5p, hsa-miR-4793-3p, hsa-miR-493-5p, hsa-miR-497-5p, hsa-miR-503-5p, hsa-miR-505-3p, hsa-miR-512-3p, hsa-miR-519d-3p, hsa-miR-520a-3p, hsa-miR-520b-3p, hsa-miR-520c-3p, hsa-miR-520d-3p, hsa-miR-520e-3p, hsa-miR-526b-3p, hsa-miR-543,
hsa-miR-548az-5p, hsa-miR-548t-5p, hsa-miR-552-3p, hsa-miR-5586-3p, hsa-miR-5589-5p, hsa-miR-5689, hsa-miR-578, hsa-miR-646, hsa-miR-651-3p, hsa-miR-661, hsa-miR-663b, hsa-miR-6736-5p, hsa-miR-6742-3p, hsa-miR-6776-5p, hsa-miR-6778-3p, hsa-miR-6780b-3p, hsa-miR-6838-5p, hsa-miR-6855-5p, hsa-miR-6864-3p, hsa-miR-6875-3p, hsa-miR-6886-3p, hsa-miR-7108-5p, hsa-miR-7151-3p, hsa-miR-7155-5p, hsa-miR-761,
hsa-miR-7705, hsa-miR-873-3p, hsa-miR-9-5p, hsa-miR-92a-3p, hsa-miR-93-5p, hsa-miR-938
